intracellular organelle part
Homo sapiens, Harmonizome dataset COMPARTMENTS Experimental Protein Localization Evidence Scores

A constituent part of an intracellular organelle, an organized structure of distinctive morphology and function, occurring within the cell. Includes constituent parts of the nucleus, mitochondria, plastids, vacuoles, vesicles, ribosomes and the cytoskeleton but excludes the plasma membrane. (Gene Ontology, GO_0044446)

Set type: cellular component
Association: protein-cellular component associations by integrating evidence from experimental studies
Measurement: association by data aggregation

Genes (1641):
RRP1 NOLC1 RRP1B PCNT KRI1 TMPO NOP58 DTNBP1 TPR UTP6 DDX21 EBNA1BP2 SEPTIN9 CDK5RAP2 CFAP97 TCOF1 NSRP1 KRR1 SUGCT BCLAF1 PCSK7 SKA1 ACTN1 ACTN4 SLC35F4
RIMKLA SMU1 MPHOSPH10 PSMD12 DCXR RIF1 CTSB EMD IP6K1 NFKBIE RHBDD3 ZNF519 NDE1 NECTIN3 USP36 MAP4 UBTF ZNF592 PCM1 TUT4 BMS1 TEKT2 NUP153 RAB29 INPP4B
USF3 WDR3 EPS15L1 PCYT2 NOP14 CDHR3 NOP53 DKC1 TTI2 FHL2 FTH1 SYNE2 FLNA RSL1D1 ODF2L NOP2 PUM3 ZSCAN1 SUPT20H CCDC59 LMNB1 COL11A1 CLK4 SPATA32 TSPAN33
KARS1 PDCD11 CFAP95 NAP1L1 SLC24A1 EXOSC9 NOC2L IFI16 SUN2 NIFK NOP56 SHMT2 CEP170 NCAPH C10orf95 EIF3F MKKS POLR1F TTF1 CALD1 ACAP2 TBL3 POLR1A CCDC86 EXOC4
ZNF766 ANKRD40 MRM2 RAD51 INTS4 SURF2 SURF6 CCDC136 KDM5D ETV4 LUZP1 BRF2 RRP15 GINM1 RNF6 ZNF347 GTPBP4 PCGF5 ADAMTS20 RPUSD3 TACC3 MKI67 DNTTIP2 HAS3 TNFAIP1
TOP6BL ARHGAP11A FABP2 NUDT6 ZNF800 NME8 C8orf48 LIMA1 PDLIM7 BKGD KIAA1671 CRBN SRFBP1 GNL2 PALB2 NSMAF BPGM NPM1 BYSL ZNF507 MED24 SEPTIN2 HMGXB3 ZCCHC7 FNBP1
RPL22L1 SRPX2 TIPARP PLPP4 AKAP4 NUCLEOLIN ZDHHC18 ACTL9 SYNJ2 IFT20 WDR37 SUB1 SMARCA4 MEOX1 POLR2F OSCP1 CDKN2A XRN2 POLR1G FMR1NB DDX18 TERB2 RESF1 LRRC71 WDR93
CCDC40 TOR1AIP1 KIFAP3 ACTL6B PES1 NUTF2 FSAF1 NUP35 KRT80 CCDC137 SPIB CC2D1A SEPTIN12 BRIX1 EFNB1 KNOP1 CPS1 CRTAP AAAS ZNF112 PRKAR2B PHACTR2 ERGIC2 GSDMC DLGAP5
PTPN18 LYAR CHMP5 LRRC23 CCDC175 BBOF1 PSMB7 PSMB4 PSMB3 EVI2B SNAP91 PIMREG TP53I3 LRIF1 DENND2B GPATCH2 BRIP1 TTC28 TTC27 MCL1 SORBS1 FKBP14 FKBP15 FKBP11 FBXO11
CCDC71 STEEP1 MAP1S CCP110 DKK1 ILF3 NGLY1 NDEL1 PGLS DYNC1I2 LAMB3 MPHOSPH9 MPHOSPH8 MPHOSPH6 MGA RSRC2 ARHGAP40 NUP107 CDC42EP3 CDC42EP2 CDC42EP1 CDC42EP4 XRCC4 OPTN REG1A
REG1B OSR1 SERPINB1 FAM76B EXD3 KLHDC4 HDDC2 HFE ZNF213 GPR142 RIN2 ZNF415 GLIPR2 ACTN2 EZR HEMK2 GPR157 TSPAN12 ALG2 TRAPPC14 RDM1 KLHL18 MEAF6 NOTCH3 IFT43
CAPS2 ADIPOR2 MARK3 IGBP1 EFCAB13 EFCAB14 WDR12 WDR18 FAM204A APEH KCTD17 CHMP6 EEIG2 AGPS NSD2 ANAPC5 ANAPC7 PSMD10 PSMD13 RTF2 LEUTX EXOSC10 MOB2 NHSL3 CHPF
ZFHX4 DENND10 TRIM3 TRIM2 NUP62 SIPA1 NLE1 CYTH1 TAF4B AEN CEP128 FSD1L MRPS9 LSM6 PLCD1 H1-2 SOS1 CAB39 RYK BLOC1S6 SLC38A6 YBX1 NCOA5 CISH FRYL
IDI1 UBXN11 FCHSD2 FANCG FANCL CTSV AFF4 PWP2 PWP1 PHF20 RPAIN PNO1 RPAP2 USP6NL INPP1 RPL7A TMTC2 TSPYL2 XIRP1 B4GALNT4 SIGLEC10 KIFC1 PROS1 TNKS2 TXN2
AGAP2 YWHAG LRRC7 RRP8 TNFRSF12A SCNN1D PPID PPIB CAMSAP1 TPPP3 KBTBD7 KBTBD2 FAM91A1 RBM28 ARL2 ARL6 TSR2 DCTN2 DCTN3 DCTN6 KNTC1 SPTY2D1 ABCB8 ZNF276 ZNF275
ZNF274 MKNK2 LRP4 MAP2 MAP7 CAMLG MAPKAPK2 EXOC3-AS1 SGF29 CCDC106 NTMT2 KDM2A TRAPPC8 WDCP C2orf42 FOXM1 CDCA8 ZNF846 ZNF593 IGF2 SSB THYN1 SLC75A1 EPGN ZFP90
PTDSS2 OBSL1 WAPL CEMIP EPCAM KLK10 MRPL17 MRPL18 RNF125 RTRAF GPN3 DDX24 TWSG1 P2RX4 ZCCHC10 FBH1 FBXW10B PHF3 MRI1 DST ZNF81 TRPC4AP CCDC77 NFATC2 HELQ
TEKT5 KIAA0753 MS4A8 ZNF140 ZNF146 NIT2 TYSND1 LIAT1 NUP155 MAPK3 MAPK1 ZC3HC1 SYNPO HSCB ZNF428 P2RY11 SFR1 DDHD2 DAB2 OGT TMEM138 ANKFN1 COQ5 CLDND1 RIC8B
PHF8 WWC2 PHF6 PHF2 RABAC1 C2CD4B RPS26 RPS23 ATRX CHMP1A C22orf46P ENTPD1 CAGE1 KIF3B KIF3C APBB3 DIAPH3 TRIM52 HSD17B1 CEP192 TNFRSF21 GNL3L MRPS15 MRPS14 MRPS10
TMEM131L PFKL CTTNBP2NL PAGE1 MBP CKAP5 BCL2L1 NEGR1 FAM193B SLAIN2 CPA4 CLMB PHAF1 SRP54 SRA1 SPATA2 GTF3C1 GAR1 SIGIRR AHCTF1 KXD1 NPFFR2 ABTB1 CIPC POLR3F
POLR3E POLR3H FOXJ2 TMEM205 MPND OAZ1 EEF1D RPL8 RPL9 RPL4 RPL5 RPL3 FEN1 UGT8 ZNF622 ACVR1 HOOK3 OARD1 ZSCAN12 ZSCAN16 ENOX2 WDR47 C5orf22 MKRN1 MKRN2
C1orf159 LHFPL2 VPS25 MRPS18C EDF1 SUPT16H SCML2 SCML1 PRAMEF12 PCNX4 METRN RNFT1 DGCR8 ZNF787 SMIM20 GLOD4 GCH1 CNKSR3 TBC1D19 TBC1D13 MXI1 OTUD7A OTUD7B KIF9 GPBP1
PRSS8 PXMP4 BTNL8 COL21A1 TYMSOS S100A13 TCTN3 TCTN1 SYNE1 UBQLN4 DAPK1 BMAL1 HEATR5B MYBBP1A EFCAB7 PSMD1 KDM7A CEP350 GANC TRAPPC11 ATP2C1 CERS5 CERS2 MAN1A2 ZFAND2B
MALT1 NMT1 AHDC1 EDN1 STON2 UTP3 VANGL1 ANKAR PLAT ZNF701 ZC3H14 RNF111 DHX9 XPC PHLDA2 SMAD7 ERICH1 TCEA2 TCEA1 CUEDC1 CUEDC2 RFX7 ADNP CDC5L NSUN5
BRDT VILL ATOSA ATOSB CFAP36 AKIRIN1 ASAP1 SRRM3 ARHGAP29 DYNC1LI1 KCNK6 SCAF11 GTF2F2 ALPK1 UBFD1 KIAA1549 LRRC40 LRRC47 FNDC9 CNTROB PALM3 LLGL1 NANP SPG11 MARCKS
TMEM109 COIL CCM2 TMCC1 TFAP2A TFAP2C RPA1 RREB1 PHC3 THAP12 VAX1 GP1BA PYCARD APOB VCF1 WASHC3 CCDC57 MIX23 NUFIP1 ALAS1 CDCA7L APBA2 TTBK2 DFFA MRPL40
NEK8 AURKA ACADVL MRPS23 ESAM ATP5PD MPZL1 NHERF1 DTWD1 CPE SPATS2L SIPA1L3 TRDMT1 ACVR2B LYSMD4 C11orf68 MTCL2 PPP2R1B KRTAP25-1 PBXIP1 NAV3 LIG1 TMEM187 TMEM186 TAF5
FNIP2 PSMA3 PDCD7 RIOX2 ARFGEF2 RPIA ZNF670 WDR74 ZFP64 ZFP62 CALML5 PCIF1 PACRGL PPDPF DNAJC28 UTP11 RAP1GAP2 ABHD3 AKAP11 USO1 MRTO4 ZNF654 PPCS PSPC1 TBC1D20
C1RL WDFY3 ANKRD37 AK9 TBCA TULP3 INCENP SKP2 LRRFIP2 PRRX1 ERP29 FAM53A PARN SLC7A5 IPO9 IPO5 STOX1 FADS3 CMPK1 CEP70 CEP72 DLG3 GREB1L PELO ARMCX6
PAFAH1B1 PAFAH1B2 STARD13 CERCAM SHLD2 NAE1 MMP9 NGDN USP37 KIF26B BLTP3A TNRC18 FSTL5 MSTO1 ZBTB1 AKR1A1 CASC3 TMX4 TMX1 PUM2 ZC3H8 ZC3H4 ERAL1 APOL6 LCP1
DDX10 NCAPG TRPM2 CD82 ZBED5 SCAND3 GALNT11 TICAM1 CECR2 ARL6IP6 PDGFA RCC1 SQLE DGAT1 SZT2 SYTL5 SYTL4 SYTL3 MSL3 DNAJB2 EVC MFN1 SVIL PTPN6 PSMA1
ENKD1 AGPAT4 AGPAT2 UBR3 UBR4 NCKAP5 TEX35 SMG6 GRWD1 AHSA2P GSTO2 GSTO1 KRABD3 KIF18A KIF18B EIF3L EIF3A NOL11 BARD1 DNAJB9 RNF141 NTAN1 INPP5B INPP5J VPS37A
HOMEZ ADAM23 ANXA1 ANXA5 CPT2 PMS1 PMS2 OSER1 SLC19A2 MED12L NXF1 PGM1 PGM3 PPP1R12A PPP1R12B TAS2R42 KCTD6 KCTD4 SLC38A10 PXN ESF1 MMP15 ZC2HC1A SCLT1 ALG14
RIOK3 RIOK1 IL33 DDX59 DDX52 DDX50 DDX51 DDX55 DNAH5 HSD17B10 GNB5 CKAP2L IL18BP BPTF CDC14B SS18L2 ZNF404 ZNF407 ZNF408 FLNB DPH6 DCAF13 DCAF10 PAPSS1 TXN
HMMR RPRD2 KLHL23 PSMD9 C2CD2L SGMS1 PRC1 AFG2B ZNF397 POPDC3 SPIN4 DDAH1 CRELD1 GALNT6 KIF1B LAS1L COPB2 ABHD18 HPF1 POFUT1 SNX16 SNX15 SMTN MAP4K3 NRG2
EIF4EBP2 PSAT1 PXK STAG2 STN1 EEF1B2 BRAP IQSEC1 XPO1 XPO6 GIT2 SLIT2 PDE8B MED8 MDN1 AMPD3 UTP18 TET1 RUSF1 PITX1 AXIN1 CSTB ACADS SUCO NFE2
AMIGO3 EYA4 EYA2 SMARCB1 IGFN1 GPRC5B RCN2 ZNF484 ZNF487 TRAF3 TRAF6 POLR1B ELL3 ELL2 DHRS4 DHRS1 DHRSX EN1 MAP3K9 TLN1 STRN TOP2A FGF5 CMSS1 IDH3G
DGKH IQCB1 FLOT2 EMC3 ARID5A MEAK7 EXOC1 EXOC6 CENPE SSH3 CENPU CENPT MIF4GD TRIB3 DHX37 ZNF768 NDUFB4 ANKRD45 MRRF KANSL3 KANSL1 RBM39 SPAG1 POFUT4 TMEM132C
DNHD1 ARHGEF28 UBASH3B C12orf43 NOPCHAP1 CFAP54 PRDM1 NBEAL1 HARBI1 ZC4H2 ZNF263 VLDLR FTSJ3 INTS6 MYL5 VPS50 CLEC16A PBDC1 MAP2K5 BORA DEMA1 GYS1 ETV6 FAM169A THSD4
RETREG3 RETREG2 ZC3H15 BEGAIN ATG4A DPYSL2 TMC3 CFLAR LARP4B RAC1 UXT DNAJA2 DNAJA1 MRPL23 RAPH1 DGLUCY CTPS1 CEP57 MYO10 ZFAND1 SLC39A10 SMAD4 RASSF4 CHD3 CHD2
CAPG PRDM10 QRSL1 DBN1 PSTK NOVA1 PPP1R7 CAMSAP2 ACAT2 TPCN2 ERC1 CDK12 CDK16 BFSP1 FAM216A MMP24 B3GNT5 YIF1A CSKMT TRUB1 TMEM200C LBX2 GET3 METTL25B ENGASE
C1D WWC3 SMDT1 RNF8 RNF5 RAPGEFL1 HIPK1 LEMD2 LARP4 LARP6 CDKN1B PELP1 S100A3 S100A2 LONRF1 URB2 COPZ1 NUDCD2 NUDT17 STX8 STX6 RPS3A LGI2 TBC1D22B TMEM143
KIF2B ENSA CCDC38 CCDC34 PLK1 PLK4 MAGED2 ATP8B2 STC1 ZBTB33 ZBTB37 TRIM41 PFDN1 PFDN2 RTN4R MON2 HMGN5 HMGN2 MAD1L1 TTLL9 ZNF354A SAXO6 WDR90 BMAL2 SHCBP1
NOC4L PKN2 CSNK1D EHBP1L1 SMIM8 SREBF2 ZNF320 SLC28A3 GPR183 DIMT1 RPS6KA2 SPNS1 ACTL7A HEXD CA13 CA11 RAB23 PPP2R3A KIAA0930 RABGAP1L CEP97 COX10 UQCC6 TUB TOR1A
CHCHD1 PNKP TDRKH SLC3A2 CTDP1 NLRP10 ZSCAN25 WDR55 MACIR MFSD6 TACC1 TACC2 RPL26L1 RPL34 ATF4 ATF3 ANKS6 SENP1 BHLHE40 GFPT1 ECHDC3 SLC2A13 TRA2A DNTTIP1 KATNA1
KNSTRN IRS1 GCKR UBE2K NAA10 UBE2T LIPT2 ANKRD10 SUSD1 HAUS7 HAUS2 TNFAIP3 SDCBP MARCKSL1 RBM3 COA4 CYLD ZNF185 VRK1 CRYL1 FAM184A CORO1C FLII SIRT2 SIRT7
OFD1 SNAP25 SNAP29 CCT5 STAG3 SWI5 LDLRAP1 LBR TSEN15 SNX7 SNX5 MED12 MED16 HMGA1 SLC30A5 CNN3 FNDC7 DRAM2 RPL13A APEX1 CLEC11A RPP38 TCHHL1 RPP30 DENND5B
CEP152 CEP20 PROCA1 ZNF44 NOL8 NOL6 OLIG2 CDC45 CDC42 LCORL APOA4 SLC16A3 ARHGAP33 ARHGAP39 SLBP HIF1A ABCF3 ABCF2 PJA1 PRKAB1 LRCH1 LRCH2 ZNF106 PEX14 FAM174C
C19orf25 DCUN1D5 AVEN RPS19BP1 CCDC149 CCDC148 MT-ATP8 FAM3A OSBPL3 ERMP1 CCBE1 LMO7 ATPAF1 LARS2 ZNF75A MARCHF7 GSKIP TIAM2 ATG10 FRMD8 VSTM2L FRMD1 GSTM3 MCM2 CCDC61
SLC25A48 OTULINL ANKEF1 PDZD8 PACS1 ZBTB41 ZBTB43 TREX1 MRPL53 DRC9 ATXN2 MICALL1 PEAR1 EEFSEC NIBAN2 DYNC1H1 MDH1 PDRG1 CASP8 AKT1 NCF2 OSGIN2 MAP7D3 MAP7D1 IRAK4
TNKS ACVR1C PDLIM4 PDLIM5 TTC39A DYNC2I1 PPFIA3 KPNB1 IER5 BUD23 TMT1B ATXN7L2 CATSPERQ LSM7 RPAP3 TMTC3 CPNE3 ZNF668 ZNF669 OSBP MCEE PDIA5 FIRRM TSG101 ATE1
CXXC5 HOMER2 THAP6 THAP7 YOD1 CROCC TXNDC9 TXNDC2 PRMT9 PRMT7 PRMT5 DHDH DHX57 NUP50 PRICKLE3 TMEM120B ANKRD24 ADM KALRN N4BP1 N4BP2 HEATR3 HEATR1 DYRK1A MTDH
SLC46A3 H1-10 SDR9C7 H1-0 FIGNL1 COBL ADCK2 DUS3L CUTC ATP11B TRO TSPOAP1 POM121C ARFGAP2 NPM3 NEK1 TMEM25 VWA5B2 PUS7L BNIP2 WDR83 USP28 C1orf50 JTB NUAK1
NUAK2 FGD4 KEAP1 MEGF6 ZBTB5 ZBTB4 GLCCI1 MAPRE1 MED21 MED20 MED27 SEPTIN5 SEPTIN7 SEPTIN3 PARP2 ZCCHC9 ZCCHC2 RENBP ARID3A RAE1 NELL2 BTN3A3 ZNF749 GCLC ATP6V1F
DTL ATP6V1H RELL1 ZNF16 RRN3 NFE2L2 P3H1 ARAP2 CYB5R1 BCAR1 BCAR3 LURAP1L CD2 NUSAP1 AACS BAZ1B ABCC8 ABCC4 GOLGA3 PTMS RCOR3 SLFN13 CAMK4 CCDC117 MCM10
SIX1 RETSAT EIF2B4 EIF2B5 FAM32A MYBL1 TARS1 MYCBP NDRG1 NDRG2 NDRG4 SRSF5 SRSF9 CLNS1A ZNF329 TIMCC TIMM17B PIGO PIGR NTRK3 TMA7 CRY1 MLH1 AKAP7 AKAP9
PHRF1 DNAJC8 DNAJC5 DNAJC6 DNAJC2 RNF157 CDK5RAP3 MTCL3 ANGPT4 TAOK2 SERGEF ERBB3 SHC1 SMPDL3A FRMD5 DPF2 VPS45 RRP36 ZRANB3 ATP9A SNRPA NCAN DDX49 ZNF174 DDX47
DDX46 ELAVL1 LSM14B HINT3 SNORA25 ARFGAP1 RMC1 IFI27L2 TXLNA FEZ1 FEZ2 ATP6AP1 ATP6AP2 RBBP9 RBBP8 RBM34 RBBP5 TENT4A MPRIP THUMPD3 MLLT1 SYNJ1 CDC7 TMEM97 RPS11
EIPR1 IFT22 RNASEH1 DMP1 WDR35 DYNC2I2 EIF4A2 KCNC4 GIGYF1 TLE1 AUNIP TFPT LTBP1 CRAT LRWD1 REXO2 REXO4 CCDC15 ZNF280D STAR TRIM68 RAB15 WASL RHOBTB1 INO80E
INO80C DAO LRP12 AGA ZSWIM1 HMCN1 BBLN UTP23 RAB11FIP3 RAB11FIP5 FAR2 GAS6 SH3PXD2B MRPL4 MRPL3 IDO1 TMA16 ULBP3 UQCC1 HOXC8 RBMX2 POLR2G POLR2C SUMO1 MIB1
ING1 TMEM17 PRSS12 UBLCP1 MTMR4 TACSTD2 DEPDC1 DEPDC7 SCYL3 STXBP1 ICE2 ICE1 PRKCI RPL13 RPL18 RPL19 RB1CC1 CENPB CGREF1 PLEKHA4 BLTP1 JAZF1 TIFA TSPO PODXL
CAPRIN2 A2M COP1 TRMT6 TRMT5 CREB3L4 IWS1 TIMM13 RNF25 RNMT CCDC127 CCDC125 STK24 DTYMK KDM4A CRACR2A TAGLN2 MIS18BP1 NOP16 CDS1 GSS GSN ATP2B1 NFATC3 NUB1
ID2 ID3 GLI3 ORC1 OSGEP CYB5B CHLSN MRPL34 RECQL5 GON7 NLK MTMR11 PPM1E PPM1B GINS4 SANBR SOCS7 SOCS6 EOGT STPG1 PGRMC2 PGRMC1 CMAS SAMD15 ARHGAP10
STARD7 ZNF124 ARFIP2 DNAL4 DNAL1 GPR132 RAI14 PNPLA7 C21orf91 PRKRIP1 BRMS1 DPY19L3 TMEM115 SLC35A5 TOX4 METTL1 METTL5 MINDY1 ZNF687 NCAPD2 CCDC88C DLK1 SMC6 LTV1 TXNRD1
MCM3 CRYBG1 IQGAP3 MBIP STRN3 COL13A1 INTS14 ANAPC11 MYC TRMT1L SPC24 CCDC66 TBC1D9 MRPS31 HSPA12B SNUPN FRMD4B PRPF38A GATA3 TAF13 TAF1A TEX264 VSIG4 CSK SH3BP2
CYB5D2 BCO2 DTD1 AATF ABHD14B LY6K BUD31 XKR4 HJURP ARMC9 TTK DAP3 SRPK2 RPN1 DMAC2 TMEM42
